# chemical compound accumulation: decreased (spermine)

Organism: Saccharomyces cerevisiae S288C
Source: Saccharomyces Genome Database phenotype annotations

Genes whose perturbation gives this phenotype (2):
- AGP2 (Agp2p): null, classical genetics, significant defect in the vacuolar accumulation of spermine PMID:15855155
- SKY1 (serine/threonine protein kinase SKY1): null, classical genetics, modest defect in the vacuolar accumulation of spermine PMID:15855155

Parent terms: is a chemical compound accumulation: decreased
